PFOCR Pathways 2023
Organism: Homo sapiens
Source: Enrichr
Each entry lists genes read from a pathway figure of a published paper.

RPS6, PLP2, TXNIP, MTOR, ALDOA (PMC7504460 F2)
TLR2, MYD88, SYK, CARD9, TLR9, NOD2, TNF (PMC3983064 F9)
F8, CASP7, PARP1, RHO, ATF6, MTOR, ATF4 (PMC3613823 F8)
SRC, CBS, SIRPA, CD47, CD36 (PMC3983488 F1)
FOXA2, WNT11, SMAD5, SHH, TH, LMX1A, SMAD1, PITX3 (PMC3983720 F8)
GRP, NPY, CHAT, TNF, AGRP, VIP (PMC3985001 F1)
HPN, ACTN4, CCR5, CCR4, CDC42, CCR3 (PMC6106745 F2)
CERS4, CERS5, CERS6, CERS1, CERS2, CERS3 (PMC3986510 F1)
CERS4, CERS5, CERS6, CERS1, CERS2, CERS3 (PMC3986510 F4)
CCS, COX17, SCO1, COX11, SOD1 (PMC3986808 F2)
IFNE, DDX3X, TG, NUP153, RICTOR (PMC3987972 F3)
MYD88, TBK1, TRAF6, IRF3, IRAK1, HMGB1, IRAK4 (PMC3989634 F2)
FBXW7, FANCD2, VHL, USP1, ITCH, CBL, MDM2, SKP2 (PMC3989668 F2)
TLR2, MYD88, IRAK1, TIRAP, TLR6 (PMC4338202 F5)
GLS2, G6PD, TIGAR, G6PDX, COX4I1, PHGDH, PSPH (PMC3989988 F1)
C5, MAVS, IRF3, NLRP3, TCN1, C3 (PMC3990718 F9)
NOTCH3, NOTCH4, NOTCH1, EGF, NOTCH2, ADAM10, NRARP (PMC3990910 F1)
LFNG, NOTCH2, MAML3, MAML1, HES5 (PMC3990910 F3)
NOTCH3, NOTCH4, NOTCH1, NOTCH2, HEY2, HEY1, FURIN, HES1 (PMC3991209 F1)
PTEN, TSC2, TSC1, RICTOR, AAMP, SIRT1, MTOR (PMC3992244 F2)
PTEN, TSC2, TSC1, RICTOR, MTOR (PMC3992244 F3)
LATS2, LATS1, TAFAZZIN, MST1, SAV1 (PMC5404975 F1)
CD4, APC, SAG, GAPDH-PS15, PLG, GAPDH (PMC3993104 F2)
SRC, PRLR, AKT1, PRL, PTEN, PDK1, JAK2 (PMC3993568 F10)
UVRAG, ATG3, ATG10, ATG7, MTOR, ATG5, ATG12 (PMC3994321 F1)
BCR, GSK3B, PTEN, HES1, MTOR (PMC4388554 F11)
IRS1, IRS2, PDK1, MTOR, FOXO1, PDK2 (PMC3994550 F1)
RHEB, MYC, PTEN, TSC2, ULK1, GRB10, RICTOR, MTOR (PMC3994981 F2)
PRLR, PRL, GRB2, PDK1, JAK2 (PMC3156300 F9)
RHEB, TSC2, TSC1, RICTOR, DEPTOR, MTOR (PMC3995130 F2)
ACE2, IL22, IL33, CRP, SARS1, CD4, IL22B (PMC7665448 F2)
BTC, GRB2, ELK1, MTOR, EGFR (PMC3995556 F9)
TGFB1, SMAD3, NOTCH1, CDH1, TTC5, TRIP13, HES1, MTOR (PMC7539765 F5)
MYD88, STAT3, CCL3, STUB1, MTOR, FOXP3 (PMC3996455 F1)
CDH1, CDK2, CDK1, CDC20, SKP2 (PMC3996587 F1)
GSK3B, BAD, LRRK2, NLRP3, PLG, SNCA (PMC5447946 F5)
ABCG8, TG, NPC1L1, MTTP, HMGCR, ABCG5, ACAT3, ACAT2 (PMC3996849 F3)
CD86, CD40, CD4, CD80, CD28 (PMC3997009 F1)
APAF1, BCL2, FADD, TRAF2, BID (PMC3997674 F1)
AGO4, AGO2, AGO3, DROSHA, AGO1, DGCR8, CCR4 (PMC3704221 F1)
